Organism: Gallus gallus
Source: Gene Ontology annotations
Aspect: biological process
Evidence codes: IEA electronic annotation

Genes annotated directly: involved in, IEA (9):
BRAF, FRMPD1, MACF1, NPC1, RAB10, RAB11A, SYNE3, TIMM22, WRB

Further genes annotated to more specific terms (114):
- A0A8V1ABB1
- AMN (amnion associated transmembrane protein)
- ANK3 (ankyrin 3)
- ANKRD13C (ankyrin repeat domain 13C)
- AQP11 (aquaporin 11)
- ATAD1 (ATPase family, AAA domain containing 1)
- ATG10 (autophagy related 10)
- ATP13A1 (ATPase 13A1)
- BCS1L (BCS1 homolog, ubiquinol-cytochrome c reductase complex chaperone)
- BLZF1 (basic leucine zipper nuclear factor 1)
- C20H20ORF24 (chromosome 20 open reading frame, human C20orf24)
- CHM (CHM, Rab escort protein 1)
- COX18 (COX18, cytochrome c oxidase assembly factor)
- EMC1 (ER membrane protein complex subunit 1)
- EMC2 (ER membrane protein complex subunit 2)
- EMC3 (ER membrane protein complex subunit 3)
- EMC7 (ER membrane protein complex subunit 7)
- EMC8 (ER membrane protein complex subunit 8)
- EXOC4 (exocyst complex component 4)
- GET4 (golgi to ER traffic protein 4)
- GGA1 (golgi associated, gamma adaptin ear containing, ARF binding protein 1)
- GGA2 (golgi associated, gamma adaptin ear containing, ARF binding protein 2)
- GGA3 (golgi associated, gamma adaptin ear containing, ARF binding protein 3)
- GOLGA4 (golgin A4)
- GOLGA7 (golgin A7)
- GOLPH3 (golgi phosphoprotein 3)
- GOLPH3L (golgi phosphoprotein 3 like)
- GORASP1 (golgi reassembly stacking protein 1)
- GORASP2 (golgi reassembly stacking protein 2)
- GRIN3B (glutamate ionotropic receptor NMDA type subunit 3B)
- GRIP1 (glutamate receptor interacting protein 1)
- GRIP2 (glutamate receptor interacting protein 2)
- HSPA5 (heat shock 70kDa protein 5 (glucose-regulated protein, 78kDa))
- KRT18 (keratin 18)
- LOC100858962 (palmitoyltransferase ZDHHC3-like)
- LOC107049500 (peroxisomal biogenesis factor 19-like)
- LRRC7 (leucine rich repeat containing 7)
- MAIP1 (matrix AAA peptidase interacting protein 1)
- MAL (mal, T cell differentiation protein)
- MICALL1 (MICAL like 1)
- MMGT1 (membrane magnesium transporter 1)
- MTCH1 (mitochondrial carrier 1)
- MTX3 (metaxin 3)
- MYO1C (myosin IC)
- NACAD (NAC alpha domain containing)
- NCF1C (neutrophil cytosolic factor 1C pseudogene)
- NCLN (nicalin)
- NECTIN3 (nectin cell adhesion molecule 3)
- NSF (N-ethylmaleimide sensitive factor, vesicle fusing ATPase)
- NSG1 (neuronal vesicle trafficking associated 1)
- OPTN (optineurin)
- OXA1L (OXA1L mitochondrial inner membrane protein)
- PEX16 (peroxisomal biogenesis factor 16)
- PEX26 (peroxisomal biogenesis factor 26)
- PHAF1 (phagosome assembly factor 1)
- PM5 (pM5 protein)
- PREPL (prolyl endopeptidase-like)
- RAB11FIP3 (RAB11 family interacting protein 3)
- RAB26 (RAB26, member RAS oncogene family)
- RAB31 (RAB31, member RAS oncogene family)
- RAB34 (RAB34, member RAS oncogene family)
- RAB3GAP2 (RAB3 GTPase activating non-catalytic protein subunit 2)
- RAB3IP (RAB3A interacting protein)
- RAB7A (RAB7A, member RAS oncogene family)
- RAB8A (RAB8A, member RAS oncogene family)
- RAB8B (RAB8B, member RAS oncogene family)
- RABGGTB (Rab geranylgeranyltransferase beta subunit)
- RFTN1 (raftlin, lipid raft linker 1)
- RILPL1 (Rab interacting lysosomal protein like 1)
- RILPL2 (Rab interacting lysosomal protein like 2)
- RN7SL1 (RNA, 7SL, cytoplasmic 1)
- RTP2 (receptor transporter protein 2)
- SAMM50 (SAMM50 sorting and assembly machinery component)
- SCRIB (scribble planar cell polarity protein)
- SEC61A1 (Sec61 translocon alpha 1 subunit)
- SEC61A2 (Sec61 translocon alpha 2 subunit)
- SEC62 (SEC62 homolog, preprotein translocation factor)
- SEC63 (SEC63 homolog, protein translocation regulator)
- SGTB (small glutamine rich tetratricopeptide repeat containing beta)
- SORL1 (sortilin related receptor 1)
- SPTBN1 (spectrin beta, non-erythrocytic 1)
- SRP14 (signal recognition particle 14)
- SRP19 (signal recognition particle 19)
- SRP54 (signal recognition particle 54)
- SRP68 (signal recognition particle 68)
- SRP72 (signal recognition particle 72)
- SRP9 (signal recognition particle 9)
- SRPRA (SRP receptor alpha subunit)
- SSR3 (signal sequence receptor subunit 3)
- STX3 (syntaxin 3)
- SYS1 (SYS1, golgi trafficking protein)
- TMCO1 (transmembrane and coiled-coil domains 1)
- TOMM70 (translocase of outer mitochondrial membrane 70)
- TRAM1L1 (translocation associated membrane protein 1-like 1)
- TUSC5 (tumor suppressor candidate 5)
- VAMP7 (vesicle associated membrane protein 7)
- VPS35 (VPS35 retromer complex component)
- VPS37A (VPS37A subunit of ESCRT-I)
- VPS37B (VPS37B subunit of ESCRT-I)
- VPS37C (VPS37C subunit of ESCRT-I)
- VPS37D (VPS37D subunit of ESCRT-I)
- WDR83OS (WD repeat domain 83 opposite strand)
- WNK1 (WNK lysine deficient protein kinase 1)
- ZDHHC1 (zinc finger DHHC-type containing 1)
- ZDHHC12 (zinc finger DHHC-type containing 12)
- ZDHHC14 (zinc finger DHHC-type containing 14)
- ZDHHC15 (zinc finger DHHC-type containing 15)
- ZDHHC18 (zinc finger, DHHC-type containing 18)
- ZDHHC2 (zinc finger DHHC-type containing 2)
- ZDHHC22 (zinc finger DHHC-type containing 22)
- ZDHHC23 (zinc finger DHHC-type containing 23)
- ZDHHC4 (zinc finger DHHC-type containing 4)
- ZDHHC7 (zinc finger DHHC-type containing 7)
- ZDHHC9 (zinc finger DHHC-type containing 9)

GO term: establishment of protein localization to membrane
The directed movement of a protein to a specific location in a membrane.
Identifier: GO:0090150
Synonyms: establishment of protein localisation in membrane; establishment of protein localization in membrane
Parent terms: is a establishment of protein localization; is a localization within membrane
Child terms with annotated genes: protein targeting to membrane (46); protein transport into membrane raft (1); protein import into peroxisome membrane (4); protein insertion into membrane (26); establishment of protein localization to plasma membrane (38); establishment of protein localization to endoplasmic reticulum membrane (2); neurotransmitter receptor transport to plasma membrane (11); extraction of mislocalized protein from membrane (2); establishment of protein localization to postsynaptic membrane (11)
